Organism: Mus musculus
Source: MSigDB 2026.2.Mm, Mammalian Phenotype Ontology

Members (135):
- Zmpste24 (zinc metallopeptidase, STE24)
- Twsg1 (twisted gastrulation BMP signaling modulator 1)
- Sox2 (SRY (sex determining region Y)-box 2)
- Gsk3a (glycogen synthase kinase 3 alpha)
- Psen1 (presenilin 1)
- Mmp2 (matrix metallopeptidase 2)
- Hspg2 (perlecan (heparan sulfate proteoglycan 2))
- Flnb (filamin, beta)
- Sp3 (trans-acting transcription factor 3)
- Acan (aggrecan)
- Lmna (lamin A)
- Crebbp (CREB binding protein)
- Runx2 (runt related transcription factor 2)
- Thrb (thyroid hormone receptor beta)
- Lmx1b (LIM homeobox transcription factor 1 beta)
- Enpp1 (ectonucleotide pyrophosphatase/phosphodiesterase 1)
- Rpl10a (ribosomal protein L10A)
- Dlx6 (distal-less homeobox 6)
- Sik3 (SIK family kinase 3)
- Pkd1 (polycystin 1, transient receptor potential channel interacting)
- Gdf6 (growth differentiation factor 6)
- Ror2 (receptor tyrosine kinase-like orphan receptor 2)
- Sh3pxd2b (SH3 and PX domains 2B)
- Fgf9 (fibroblast growth factor 9)
- Med13l (mediator complex subunit 13-like)
- Dsg3 (desmoglein 3)
- Pmm2 (phosphomannomutase 2)
- Gli3 (GLI-Kruppel family member GLI3)
- Rara (retinoic acid receptor, alpha)
- Dnmt3b (DNA methyltransferase 3B)
- Ky (kyphoscoliosis peptidase)
- Itgb1bp1 (integrin beta 1 binding protein 1)
- Bmper (BMP-binding endothelial regulator)
- Bmal1 (basic helix-loop-helix ARNT like 1)
- Ptch1 (patched 1)
- Sall3 (spalt like transcription factor 3)
- Phex (phosphate regulating endopeptidase homolog, X-linked)
- Kat6b (K(lysine) acetyltransferase 6B)
- Nfix (nuclear factor I/X)
- Rai1 (retinoic acid induced 1)
- Gsc (goosecoid homeobox)
- Csgalnact1 (chondroitin sulfate N-acetylgalactosaminyltransferase 1)
- Zeb1 (zinc finger E-box binding homeobox 1)
- Hyal2 (hyaluronoglucosaminidase 2)
- Nell1 (NEL-like 1)
- Tbx18 (T-box18)
- Spry2 (sprouty RTK signaling antagonist 2)
- Mks1 (MKS transition zone complex subunit 1)
- Bmp7 (bone morphogenetic protein 7)
- Tnfsf11 (tumor necrosis factor (ligand) superfamily, member 11)
- Nkx3-2 (NK3 homeobox 2)
- Tmco1 (transmembrane and coiled-coil domains 1)
- Fgf18 (fibroblast growth factor 18)
- Arl6 (ADP-ribosylation factor-like 6)
- Hydin (HYDIN, axonemal central pair apparatus protein)
- Traf4 (TNF receptor associated factor 4)
- Ank (progressive ankylosis)
- Trp63 (transformation related protein 63)
- Fgfr3 (fibroblast growth factor receptor 3)
- Frem1 (Fras1 related extracellular matrix protein 1)
- Lmnb1 (lamin B1)
- Hoxa5 (homeobox A5)
- Thra (thyroid hormone receptor alpha)
- Mbtd1 (mbt domain containing 1)
- Eya1 (EYA transcriptional coactivator and phosphatase 1)
- Pax9 (paired box 9)
- Rarg (retinoic acid receptor, gamma)
- Rln1 (relaxin 1)
- Sox9 (SRY (sex determining region Y)-box 9)
- Etl4 (enhancer trap locus 4)
- Chrd (chordin)
- Fgfrl1 (fibroblast growth factor receptor-like 1)
- Suco (SUN domain containing ossification factor)
- Col2a1 (collagen, type II, alpha 1)
- Dlx5 (distal-less homeobox 5)
- T (brachyury, T-box transcription factor T)
- Gtf2ird1 (general transcription factor II I repeat domain-containing 1)
- Amer1 (APC membrane recruitment 1)
- Rxra (retinoid X receptor alpha)
- Casp3 (caspase 3)
- Tbx1 (T-box 1)
- Glrb (glycine receptor, beta subunit)
- Rspo2 (R-spondin 2)
- Clec3b (C-type lectin domain family 3, member b)
- Gli2 (GLI-Kruppel family member GLI2)
- Axin2 (axin 2)
- Mmp14 (matrix metallopeptidase 14 (membrane-inserted))
- Bnc2 (basonuclin zinc finger protein 2)
- Ncdn (neurochondrin)
- Wnt9a (WNT family member 9A)
- Tmem53 (transmembrane protein 53)
- Aldh1a2 (aldehyde dehydrogenase family 1, subfamily A2)
- Msx1 (msh homeobox 1)
- Satb2 (special AT-rich sequence binding protein 2)
- Tgfb2 (transforming growth factor, beta 2)
- Foxc1 (forkhead box C1)
- Slc29a1 (solute carrier family 29 (nucleoside transporters), member 1)
- Tfpi (tissue factor pathway inhibitor)
- Hes7 (hes family bHLH transcription factor 7)
- Fgfr2 (fibroblast growth factor receptor 2)
- Ankrd11 (ankyrin repeat domain 11)
- Pax1 (paired box 1)
- Atf4 (activating transcription factor 4)
- Socs7 (suppressor of cytokine signaling 7)
- Ehmt1 (euchromatic histone methyltransferase 1)
- Lasp1 (LIM and SH3 protein 1)
- Ibsp (integrin binding sialoprotein)
- Cilk1 (ciliogenesis associated kinase 1)
- Ctsk (cathepsin K)
- Ano6 (anoctamin 6)
- E330023G01Rik (RIKEN cDNA E330023G01 gene)
- Mecom (MDS1 and EVI1 complex locus)
- Atr (ataxia telangiectasia and Rad3 related)
- Rps6ka3 (ribosomal protein S6 kinase A3)
- Mesp2 (mesoderm posterior 2)
- Mn1 (Mn1 proto-oncogene, transcriptional regulator)
- Fbln1 (fibulin 1)
- Bmp5 (bone morphogenetic protein 5)
- Sox11 (SRY (sex determining region Y)-box 11)
- Hoxa3 (homeobox A3)
- Qrfpr (pyroglutamylated RFamide peptide receptor)
- Ift88 (intraflagellar transport 88)
- Vegfa (vascular endothelial growth factor A)
- Tbx6 (T-box 6)
- Antxr1 (anthrax toxin receptor 1)
- Prkra (protein kinase, interferon inducible double stranded RNA dependent activator)
- Ednra (endothelin receptor type A)
- Alkbh1 (alkB homolog 1, histone H2A dioxygenase)
- Npr3 (natriuretic peptide receptor 3)
- Anxa1 (annexin A1)
- Tshz1 (teashirt zinc finger family member 1)
- Fgfr1 (fibroblast growth factor receptor 1)
- Norad (non-coding RNA activated by DNA damage)
- Glg1 (golgi apparatus protein 1)
- Zic3 (zinc finger protein of the cerebellum 3)

Gene list: MP_ABNORMAL_FIBROUS_JOINT_MORPHOLOGY
any structural anomaly of any joint that lacks a joint cavity and involves bones that are joined together by dense fibrous connective tissue, consisting mainly of collagen; most (but not all) fibrous joints are immovable (synarthroses)
Exact source: MP:0030878
